malonyl-CoA synthetase activity
Gallus gallus, Gene Ontology annotations

Catalysis of the reaction: malonate + ATP + coenzyme A = malonyl-CoA + AMP + diphosphate.

Identifier: GO:0090409
Parent terms: is a CoA-ligase activity
Aspect: molecular function
Evidence codes: IEA electronic annotation

Genes annotated directly (1):
- ACSF3 (acyl-CoA synthetase family member 3): enables, IEA
